Organism: Homo sapiens
Source: Harmonizome dataset GO Biological Process Annotations 2023
Set type: biological process
Association: gene-biological process associations from curated gene annotations
Measurement: association by literature curation

Genes (11):
- PROC (protein C, inactivator of coagulation factors Va and VIIIa)
- F2RL1 (F2R like trypsin receptor 1)
- EPHB2 (EPH receptor B2)
- F2R (coagulation factor II thrombin receptor)
- PROCR (protein C receptor)
- HS3ST6 (heparan sulfate-glucosamine 3-sulfotransferase 6)
- NRG1 (neuregulin 1)
- CAV1 (caveolin 1)
- F2 (coagulation factor II, thrombin)
- FOXA2 (forkhead box A2)
- GP1BA (glycoprotein Ib platelet subunit alpha)

Set: regulation of coagulation
Any process that modulates the frequency, rate or extent of coagulation, the process in which a fluid solution, or part of it, changes into a solid or semisolid mass. (Gene Ontology, GO_0050818)
Link: http://amigo.geneontology.org/amigo/term/GO_0050818
